# penile benign neoplasm

Organism: Homo sapiens
Source: Alliance of Genome Resources disease annotations
Evidence codes: IEP expression pattern

Associated genes (3):
- PTGES (prostaglandin E synthase): marker, IEP PMID:14871981
- TOP2A (DNA topoisomerase II alpha): marker, IEP PMID:18489530
- CCND1 (cyclin D1): marker, IEP PMID:17695500

Identifier: DOID:11624
Parent terms: is a male reproductive organ benign neoplasm; is a Penile Neoplasms
